positive regulation of protein processing
Rattus norvegicus, Gene Ontology annotations

Any process that increases the rate, frequency or extent of protein maturation by peptide bond cleavage.

Identifier: GO:0010954
Synonyms: positive regulation of protein maturation by peptide bond cleavage
Parent terms: is a positive regulation of proteolysis; is a regulation of protein processing; is a positive regulation of protein maturation
Regulates: positively regulates protein processing
Child terms with annotated genes: Factor XII activation (3); positive regulation of plasminogen activation (8); positive regulation of protein processing in phagocytic vesicle (2)
Aspect: biological process
Evidence codes: IDA direct assay; IEA electronic annotation; IMP mutant phenotype; ISO sequence orthology; ISS sequence or structural similarity

Genes annotated directly (9):
- Timm17a (translocase of inner mitochondrial membrane 17A): involved in, IMP PMID:9756630
- Mbl2 (mannose binding lectin 2): involved in, IDA PMID:20118239
- Timm23 (translocase of inner mitochondrial membrane 23): involved in, IMP PMID:9756630
- Tnp1 (transition protein 1): involved in, ISS; ISO
- Bag2 (BAG cochaperone 2): involved in, ISO
- Tnp2 (transition protein 2): involved in, ISS; ISO
- Gsk3b (glycogen synthase kinase 3 beta): involved in, ISO
- Mmp14 (matrix metallopeptidase 14): involved in, IMP PMID:14668206
- Rhbdd1 (rhomboid domain containing 1): involved in, ISS; ISO

Genes annotated directly: acts upstream of or within, ISO (6):
Ctnnd1, Spon1, Cntn2, Fuz, Angptl8, Src

Genes annotated directly: involved in, IEA; ISO (5):
- Ccbe1 (collagen and calcium binding EGF domains 1)
- Nkd2 (NKD inhibitor of WNT signaling pathway 2)
- Astl (astacin like metalloendopeptidase)
- Sufu (SUFU negative regulator of hedgehog signaling)
- Nlrc4 (NLR family, CARD domain containing 4)

Further genes annotated to more specific terms (12):
- Kng2 (kininogen 2)
- Hpn (hepsin)
- Eno1 (enolase 1)
- Hpse (heparanase)
- S100a10 (S100 calcium binding protein A10)
- Myh9 (myosin, heavy chain 9)
- Anxa2 (annexin A2)
- Meltf (melanotransferrin)
- F12 (coagulation factor XII)
- Ruvbl1 (RuvB-like AAA ATPase 1)
- Gsn (gelsolin)
- Plgrkt (plasminogen receptor with a C-terminal lysine)
